Set: Abnormal Ear Position MP:0000023
Species: Mus musculus
Database: Enrichr library MGI Mammalian Phenotype Level 4 2024
Set type: genes associated with a phenotype
Resource: http://www.informatics.jax.org/

Genes (11):
- Gli3 (GLI-Kruppel family member GLI3)
- Chrd (chordin)
- Htt (huntingtin)
- Lrba (LPS-responsive beige-like anchor)
- Kat6b (K(lysine) acetyltransferase 6B)
- Hmx1 (H6 homeobox 1)
- Tbx15 (T-box 15)
- Cdh23 (cadherin related 23 (otocadherin))
- Fgfr1 (fibroblast growth factor receptor 1)
- Zic3 (zinc finger protein of the cerebellum 3)
- Kras (Kras proto-oncogene, GTPase)
